Organism: Drosophila melanogaster
Source: Gene Ontology annotations
Aspect: biological process
Evidence codes: IMP mutant phenotype

Genes annotated directly (7):
- Lgr3 (Leucine-rich repeat-containing G protein-coupled receptor 3): involved in, IMP PMID:26510564
- mir-252 (mir-252 stem loop): involved in, IMP PMID:30582233
- Tsc1 (Tsc1): involved in, IMP PMID:18177722
- dj-1beta (dj-1beta): involved in, IMP PMID:22983063
- Ide (Insulin degrading metalloproteinase): involved in, IMP PMID:24430872
- Ilp8 (Insulin-like peptide 8): involved in, IMP PMID:26510564
- trbl (tribbles): involved in, IMP PMID:31331981

Further genes annotated to more specific terms (84):
- Ptp61F (Protein tyrosine phosphatase 61F)
- SkpA (SKP1-related A)
- RASSF8 (Ras association domain family member 8)
- wts (warts)
- Mob2 (Mob2)
- ft (fat)
- LanA (Laminin A)
- btl (breathless)
- nwk (nervous wreck)
- stj (straightjacket)
- Galphao (G protein alpha subunit o)
- spas (spastin)
- Csk (C-terminal Src kinase)
- Strip (Striatin interacting protein)
- fkh (fork head)
- dbo (diablo)
- ago (archipelago)
- lig (lingerer)
- mr (morula)
- Dad (Daughters against dpp)
- Tao (Tao)
- Fmr1 (Fragile X messenger ribonucleoprotein 1)
- hiw (highwire)
- egr (eiger)
- bif (bifocal)
- unc-104 (uncoordinated-104)
- Octbeta1R (Octopamine beta1 receptor)
- Tl (Toll)
- tap (target of Poxn)
- nanos (nanos)
- ewg (erect wing)
- Src42A (Src oncogene at 42A)
- Git (G protein-coupled receptor kinase interacting ArfGAP)
- Fbxl7 (F-box and leucine-rich repeat protein 7)
- Ube3a (Ubiquitin protein ligase E3A)
- Fak (Focal adhesion kinase)
- Patr-1 (Protein associated with topo II related - 1)
- Syx7 (Syntaxin 7)
- TSG101 (Tumor susceptibility gene 101)
- Tace (tace)
- Syp (Syncrip)
- Xbp1 (X box binding protein-1)
- scrib (scribble)
- Fsn (F-box synaptic protein)
- spict (spichthyin)
- Rox8 (Rox8)
- Ire1 (Inositol-requiring enzyme-1)
- tor (torso)
- Mer (Merlin)
- raptor (raptor)
- kibra (kibra)
- Nf1 (Neurofibromin 1)
- Sdr (Secreted decoy of InR)
- sgg (shaggy)
- RtGEF (Rho-type guanine nucleotide exchange factor)
- ena (enabled)
- Ythdf (YTH N6-methyladenosine RNA binding protein)
- sav (salvador)
- l(2)gl (lethal (2) giant larvae)
- Itgbn (Integrin betanu subunit)
- Liprin-gamma (Liprin-gamma)
- foxo (forkhead box, sub-group O)
- plum (plum)
- cic (capicua)
- WASp (WASp)
- Cip4 (Cdc42-interacting protein 4)
- Abl (Abl tyrosine kinase)
- spartin (spartin)
- gt (giant)
- scb (scab)
- crb (crumbs)
- ex (expanded)
- Pten (Phosphatase and tensin homolog)
- Src64B (Src oncogene at 64B)
- CG10508 (uncharacterized protein)
- Akt (Akt kinase)
- dlg1 (discs large 1)
- gig (gigas)
- Hsc70-3 (Heat shock protein 70 cognate 3)
- Rabex-5 (Rabaptin-5-associated exchange factor for Rab5)
- Mob4 (MOB kinase activator 4)
- Ac76E (Adenylyl cyclase 76E)
- Rae1 (Rae1)
- TBPH (TAR DNA-binding protein-43 homolog)

GO term: negative regulation of developmental growth
Any process that stops, prevents, or reduces the frequency, rate or extent of developmental growth.
Identifier: GO:0048640
Synonyms: down regulation of developmental growth; down-regulation of developmental growth; downregulation of developmental growth
Parent terms: is a negative regulation of growth; is a regulation of developmental growth; is a negative regulation of developmental process
Regulates: negatively regulates developmental growth
Child terms with annotated genes: negative regulation of axon extension (5); negative regulation of multicellular organism growth (13); negative regulation of imaginal disc growth (14); negative regulation of synaptic assembly at neuromuscular junction (44); negative regulation of organ growth (19)
